GO term: mitochondrial asparaginyl-tRNA aminoacylation
Species: Homo sapiens
Database: Gene Ontology annotations
Description: The process of coupling asparagine to asparaginyl-tRNA in a mitochondrion, catalyzed by asparaginyl-tRNA synthetase. In tRNA aminoacylation, the amino acid is first activated by linkage to AMP and then transferred to either the 2'- or the 3'-hydroxyl group of the 3'-adenosine residue of the tRNA.
Identifier: GO:0070145
Parent terms: is a asparaginyl-tRNA aminoacylation; is a tRNA aminoacylation for mitochondrial protein translation
Aspect: biological process
Evidence codes: IC inferred by curator; IDA direct assay

Genes annotated directly (1):
- DARS2 (aspartyl-tRNA synthetase 2, mitochondrial): involved in, IC PMID:15779907; IDA PMID:23275545
